Phenotype: Aplasia of the fallopian tube
Species: Homo sapiens
Database: Human Phenotype Ontology gene annotations
Description: Aplasia, that is failure to develop, of the fallopian tube.
Identifier: HP:0032073
Parent terms: is a Aplasia/Hypoplasia of the fallopian tube

Genes with this phenotype in their diseases (1):
- WNT4 (Wnt family member 4): mullerian aplasia and hyperandrogenism (OMIM:158330, 1/1)
